copper ion export (GO:0060003)
Homo sapiens, miEAA, GO Annotations indirect mature

microRNAs (38):
hsa-miR-122-5p, hsa-miR-1257, hsa-miR-1277-5p, hsa-miR-148b-3p, hsa-miR-190a-3p, hsa-miR-222-3p, hsa-miR-223-5p, hsa-miR-26a-5p, hsa-miR-26b-5p, hsa-miR-27a-3p, hsa-miR-27b-3p, hsa-miR-297, hsa-miR-3065-5p, hsa-miR-32-5p, hsa-miR-320a-3p, hsa-miR-335-5p, hsa-miR-3529-3p, hsa-miR-3924, hsa-miR-4501, hsa-miR-4517, hsa-miR-493-5p, hsa-miR-495-3p, hsa-miR-5011-5p, hsa-miR-511-3p, hsa-miR-5579-5p,
hsa-miR-5580-3p, hsa-miR-5583-3p, hsa-miR-567, hsa-miR-5688, hsa-miR-615-3p, hsa-miR-616-5p, hsa-miR-6867-5p, hsa-miR-7-1-3p, hsa-miR-7-2-3p, hsa-miR-9-5p, hsa-miR-92a-3p, hsa-miR-92b-3p, hsa-miR-98-5p
